Cocaine abuse
Homo sapiens, miEAA, MNDR precursor

microRNAs (519):
hsa-let-7a-1, hsa-let-7a-2, hsa-let-7a-3, hsa-let-7f-1, hsa-let-7f-2, hsa-mir-1-1, hsa-mir-1-2, hsa-mir-100, hsa-mir-101-1, hsa-mir-101-2, hsa-mir-103a-1, hsa-mir-103a-2, hsa-mir-103b-1, hsa-mir-103b-2, hsa-mir-105-1, hsa-mir-105-2, hsa-mir-106a, hsa-mir-106b, hsa-mir-107, hsa-mir-10a, hsa-mir-10b, hsa-mir-1179, hsa-mir-1181, hsa-mir-1183, hsa-mir-1202,
hsa-mir-1207, hsa-mir-122, hsa-mir-1224, hsa-mir-1227, hsa-mir-1228, hsa-mir-1229, hsa-mir-1231, hsa-mir-1233-1, hsa-mir-1233-2, hsa-mir-1234, hsa-mir-1245a, hsa-mir-1245b, hsa-mir-1246, hsa-mir-1249, hsa-mir-1256, hsa-mir-1258, hsa-mir-125a, hsa-mir-125b-1, hsa-mir-125b-2, hsa-mir-126, hsa-mir-1260a, hsa-mir-1266, hsa-mir-127, hsa-mir-1271, hsa-mir-1273c,
hsa-mir-1275, hsa-mir-128-1, hsa-mir-128-2, hsa-mir-1285-1, hsa-mir-1285-2, hsa-mir-1286, hsa-mir-129-1, hsa-mir-129-2, hsa-mir-1290, hsa-mir-1293, hsa-mir-1296, hsa-mir-1297, hsa-mir-1299, hsa-mir-1301, hsa-mir-1302-1, hsa-mir-1302-2, hsa-mir-1302-3, hsa-mir-1302-4, hsa-mir-1302-5, hsa-mir-1302-6, hsa-mir-1302-7, hsa-mir-1302-8, hsa-mir-1303, hsa-mir-1305, hsa-mir-130a,
hsa-mir-130b, hsa-mir-132, hsa-mir-1322, hsa-mir-1323, hsa-mir-133a-1, hsa-mir-133a-2, hsa-mir-133b, hsa-mir-134, hsa-mir-135a-1, hsa-mir-135a-2, hsa-mir-135b, hsa-mir-136, hsa-mir-137, hsa-mir-138-1, hsa-mir-138-2, hsa-mir-139, hsa-mir-140, hsa-mir-141, hsa-mir-142, hsa-mir-143, hsa-mir-144, hsa-mir-145, hsa-mir-1469, hsa-mir-146a, hsa-mir-146b,
hsa-mir-1471, hsa-mir-147a, hsa-mir-147b, hsa-mir-148a, hsa-mir-148b, hsa-mir-149, hsa-mir-150, hsa-mir-151a, hsa-mir-151b, hsa-mir-152, hsa-mir-153-1, hsa-mir-153-2, hsa-mir-154, hsa-mir-155, hsa-mir-15a, hsa-mir-15b, hsa-mir-16-1, hsa-mir-16-2, hsa-mir-17, hsa-mir-181a-2, hsa-mir-181b-1, hsa-mir-181b-2, hsa-mir-181c, hsa-mir-181d, hsa-mir-182,
hsa-mir-1827, hsa-mir-183, hsa-mir-184, hsa-mir-185, hsa-mir-186, hsa-mir-187, hsa-mir-188, hsa-mir-18a, hsa-mir-18b, hsa-mir-1909, hsa-mir-190a, hsa-mir-190b, hsa-mir-191, hsa-mir-1915, hsa-mir-192, hsa-mir-193a, hsa-mir-193b, hsa-mir-194-1, hsa-mir-194-2, hsa-mir-195, hsa-mir-196a-1, hsa-mir-196a-2, hsa-mir-196b, hsa-mir-197, hsa-mir-198,
hsa-mir-199a-1, hsa-mir-199a-2, hsa-mir-199b, hsa-mir-19a, hsa-mir-19b-1, hsa-mir-19b-2, hsa-mir-200a, hsa-mir-200b, hsa-mir-200c, hsa-mir-202, hsa-mir-204, hsa-mir-205, hsa-mir-206, hsa-mir-208a, hsa-mir-208b, hsa-mir-20a, hsa-mir-20b, hsa-mir-21, hsa-mir-210, hsa-mir-211, hsa-mir-2110, hsa-mir-212, hsa-mir-214, hsa-mir-215, hsa-mir-216a,
hsa-mir-216b, hsa-mir-217, hsa-mir-218-1, hsa-mir-218-2, hsa-mir-22, hsa-mir-221, hsa-mir-222, hsa-mir-223, hsa-mir-224, hsa-mir-2355, hsa-mir-23a, hsa-mir-23b, hsa-mir-24-1, hsa-mir-24-2, hsa-mir-25, hsa-mir-26a-1, hsa-mir-26a-2, hsa-mir-26b, hsa-mir-27a, hsa-mir-27b, hsa-mir-28, hsa-mir-2861, hsa-mir-296, hsa-mir-297, hsa-mir-298,
hsa-mir-299, hsa-mir-29a, hsa-mir-29b-1, hsa-mir-29b-2, hsa-mir-29c, hsa-mir-300, hsa-mir-301a, hsa-mir-301b, hsa-mir-302a, hsa-mir-302b, hsa-mir-302c, hsa-mir-302d, hsa-mir-302e, hsa-mir-302f, hsa-mir-30a, hsa-mir-30b, hsa-mir-30c-1, hsa-mir-30c-2, hsa-mir-30d, hsa-mir-30e, hsa-mir-31, hsa-mir-3130-1, hsa-mir-3130-2, hsa-mir-3148, hsa-mir-3151,
hsa-mir-3163, hsa-mir-3179-1, hsa-mir-3179-2, hsa-mir-3179-3, hsa-mir-3186, hsa-mir-3196, hsa-mir-32, hsa-mir-320a, hsa-mir-320b-1, hsa-mir-320b-2, hsa-mir-320c-1, hsa-mir-320c-2, hsa-mir-320d-1, hsa-mir-320d-2, hsa-mir-320e, hsa-mir-323a, hsa-mir-323b, hsa-mir-324, hsa-mir-325, hsa-mir-326, hsa-mir-328, hsa-mir-329-1, hsa-mir-329-2, hsa-mir-330, hsa-mir-331,
hsa-mir-335, hsa-mir-337, hsa-mir-338, hsa-mir-339, hsa-mir-33a, hsa-mir-33b, hsa-mir-340, hsa-mir-342, hsa-mir-345, hsa-mir-346, hsa-mir-34a, hsa-mir-34b, hsa-mir-34c, hsa-mir-361, hsa-mir-362, hsa-mir-363, hsa-mir-365a, hsa-mir-365b, hsa-mir-367, hsa-mir-369, hsa-mir-370, hsa-mir-371a, hsa-mir-372, hsa-mir-373, hsa-mir-374a,
hsa-mir-374b, hsa-mir-375, hsa-mir-376a-1, hsa-mir-376a-2, hsa-mir-376b, hsa-mir-376c, hsa-mir-377, hsa-mir-378a, hsa-mir-378b, hsa-mir-378c, hsa-mir-378d-1, hsa-mir-378d-2, hsa-mir-378e, hsa-mir-378f, hsa-mir-378g, hsa-mir-378h, hsa-mir-378i, hsa-mir-379, hsa-mir-381, hsa-mir-382, hsa-mir-383, hsa-mir-384, hsa-mir-3940, hsa-mir-409, hsa-mir-410,
hsa-mir-411, hsa-mir-421, hsa-mir-422a, hsa-mir-423, hsa-mir-424, hsa-mir-425, hsa-mir-4257, hsa-mir-429, hsa-mir-4306, hsa-mir-431, hsa-mir-432, hsa-mir-433, hsa-mir-448, hsa-mir-449a, hsa-mir-449b, hsa-mir-449c, hsa-mir-450a-1, hsa-mir-450a-2, hsa-mir-450b, hsa-mir-451a, hsa-mir-451b, hsa-mir-452, hsa-mir-454, hsa-mir-455, hsa-mir-483,
hsa-mir-484, hsa-mir-485, hsa-mir-487a, hsa-mir-487b, hsa-mir-488, hsa-mir-489, hsa-mir-490, hsa-mir-491, hsa-mir-492, hsa-mir-493, hsa-mir-494, hsa-mir-495, hsa-mir-497, hsa-mir-498, hsa-mir-499a, hsa-mir-499b, hsa-mir-500a, hsa-mir-500b, hsa-mir-501, hsa-mir-502, hsa-mir-503, hsa-mir-504, hsa-mir-505, hsa-mir-506, hsa-mir-507,
hsa-mir-508, hsa-mir-509-1, hsa-mir-509-2, hsa-mir-509-3, hsa-mir-510, hsa-mir-512-1, hsa-mir-512-2, hsa-mir-513a-1, hsa-mir-513a-2, hsa-mir-513b, hsa-mir-513c, hsa-mir-514a-1, hsa-mir-514a-2, hsa-mir-514a-3, hsa-mir-515-1, hsa-mir-515-2, hsa-mir-516a-1, hsa-mir-516a-2, hsa-mir-516b-1, hsa-mir-516b-2, hsa-mir-517a, hsa-mir-517c, hsa-mir-518a-1, hsa-mir-518a-2, hsa-mir-518b,
hsa-mir-518c, hsa-mir-518e, hsa-mir-518f, hsa-mir-519a-1, hsa-mir-519a-2, hsa-mir-519b, hsa-mir-519c, hsa-mir-519d, hsa-mir-519e, hsa-mir-520a, hsa-mir-520b, hsa-mir-520c, hsa-mir-520d, hsa-mir-520e, hsa-mir-520f, hsa-mir-520g, hsa-mir-520h, hsa-mir-521-1, hsa-mir-521-2, hsa-mir-522, hsa-mir-523, hsa-mir-524, hsa-mir-525, hsa-mir-526a-1, hsa-mir-526a-2,
hsa-mir-526b, hsa-mir-527, hsa-mir-532, hsa-mir-539, hsa-mir-542, hsa-mir-544a, hsa-mir-544b, hsa-mir-548a-1, hsa-mir-548a-2, hsa-mir-548a-3, hsa-mir-548b, hsa-mir-548c, hsa-mir-548d-1, hsa-mir-548d-2, hsa-mir-550a-1, hsa-mir-550a-2, hsa-mir-550a-3, hsa-mir-550b-1, hsa-mir-550b-2, hsa-mir-551a, hsa-mir-552, hsa-mir-557, hsa-mir-561, hsa-mir-564, hsa-mir-567,
hsa-mir-569, hsa-mir-570, hsa-mir-571, hsa-mir-572, hsa-mir-574, hsa-mir-575, hsa-mir-577, hsa-mir-583, hsa-mir-584, hsa-mir-590, hsa-mir-591, hsa-mir-592, hsa-mir-593, hsa-mir-595, hsa-mir-596, hsa-mir-598, hsa-mir-599, hsa-mir-601, hsa-mir-602, hsa-mir-603, hsa-mir-605, hsa-mir-608, hsa-mir-610, hsa-mir-612, hsa-mir-614,
hsa-mir-615, hsa-mir-616, hsa-mir-617, hsa-mir-621, hsa-mir-622, hsa-mir-624, hsa-mir-625, hsa-mir-628, hsa-mir-629, hsa-mir-630, hsa-mir-632, hsa-mir-633, hsa-mir-636, hsa-mir-637, hsa-mir-638, hsa-mir-640, hsa-mir-642a, hsa-mir-642b, hsa-mir-646, hsa-mir-647, hsa-mir-648, hsa-mir-650, hsa-mir-652, hsa-mir-655, hsa-mir-657,
hsa-mir-658, hsa-mir-659, hsa-mir-660, hsa-mir-661, hsa-mir-663a, hsa-mir-663b, hsa-mir-668, hsa-mir-671, hsa-mir-675, hsa-mir-7-1, hsa-mir-7-2, hsa-mir-7-3, hsa-mir-708, hsa-mir-711, hsa-mir-718, hsa-mir-744, hsa-mir-758, hsa-mir-760, hsa-mir-765, hsa-mir-766, hsa-mir-767, hsa-mir-873, hsa-mir-874, hsa-mir-885, hsa-mir-9-1,
hsa-mir-9-2, hsa-mir-9-3, hsa-mir-922, hsa-mir-92a-1, hsa-mir-92a-2, hsa-mir-92b, hsa-mir-93, hsa-mir-933, hsa-mir-938, hsa-mir-941-1, hsa-mir-941-3, hsa-mir-941-4, hsa-mir-942, hsa-mir-944, hsa-mir-95, hsa-mir-96, hsa-mir-98, hsa-mir-99a, hsa-mir-99b
